GO term: protein-hormone receptor activity
Species: Macaca mulatta
Database: Gene Ontology annotations
Description: Combining with a protein hormone to initiate a change in cell activity.
Identifier: GO:0016500
Parent terms: is a signaling receptor activity
Child terms with annotated genes: follicle-stimulating hormone receptor activity (2); luteinizing hormone receptor activity (1); gonadotropin-releasing hormone receptor activity (3); thyroid-stimulating hormone receptor activity (1); insulin receptor activity (3); melanin-concentrating hormone receptor activity (2); choriogonadotropin hormone receptor activity (1); adipokinetic hormone receptor activity (4); anti-Mullerian hormone receptor activity (1)
Aspect: molecular function
Evidence codes: IEA electronic annotation

Genes annotated directly: enables, IEA (10):
EXTL3 FSHR GNRHR GNRHR2 LGR4 LGR5 LGR6 LHCGR RXFP2 TSHR

Further genes annotated to more specific terms (12):
ADIPOR2, GPR173, CMKLR1, IGF1R, MCHR2, CMKLR2, INSRR, INSR, MCHR1, AMHR2, SLIT3, ADIPOR1
